Organism: Homo sapiens
Source: Harmonizome dataset GO Molecular Function Annotations
Set type: molecular function
Association: gene-molecular function associations from curated gene annotations
Measurement: association by literature curation

Genes (10):
SLC8A1 SLC24A5 SLC24A1 SLC3A2 SLC24A3 SLC8A3 SLC8A2 SLC24A4 SLC8B1 SLC24A2

Gene set: calcium:cation antiporter activity
Catalysis of the transfer of a solute or solutes from one side of a membrane to the other according to the reaction: Ca2+(in) + cation(out) = Ca2+(out) + cation(in). (Gene Ontology, GO_0015368)
Link: http://amigo.geneontology.org/amigo/term/GO:0015368
